Organism: Homo sapiens
Source: Harmonizome dataset HuGE Navigator Gene-Phenotype Associations
Set type: phenotype
Association: gene-phenotype associations by automated GWAS curation
Measurement: genetic association by text-mining

Genes (7):
- S100B (S100 calcium binding protein B)
- NRG1 (neuregulin 1)
- MAPT (microtubule associated protein tau)
- SLC6A3 (solute carrier family 6 member 3)
- APOE (apolipoprotein E)
- DBH (dopamine beta-hydroxylase)
- SLC6A4 (solute carrier family 6 member 4)

Set: Perceptual Disorders
